Microcebus sambiranensis: curated Gene Ontology annotations
Source: UniProt-GOA
Evidence codes: ISS sequence or structural similarity

mitochondrial electron transport, NADH to ubiquinone (biological process, GO:0006120)
- MT-ND4 (NADH-ubiquinone oxidoreductase chain 4): involved in, ISS

mitochondrial respiratory chain complex I assembly (biological process, GO:0032981)
- MT-ND4: involved in, ISS

mitochondrial inner membrane (cellular component, GO:0005743)
- MT-ND4: located in, ISS
- MT-CYB (Cytochrome b): located in, ISS
- MT-ND4L (NADH-ubiquinone oxidoreductase chain 4L): located in, ISS

respiratory chain complex I (cellular component, GO:0045271)
- MT-ND4L: part of, ISS

NADH dehydrogenase (ubiquinone) activity (molecular function, GO:0008137)
- MT-ND4: enables, ISS
- MT-ND4L: enables, ISS
